transcriptional repressor activity, RNA polymerase II core promoter proximal region sequence-specific binding (GO:0001078)
Caenorhabditis elegans, WormEnrichr library Coexpression Predicted GO Molecular Function 2018

Set type: genes predicted for the term from their co-expression with genes already linked to it

Genes (87):
- abl-1 (F-actin binding domain-containing protein;Tyrosine-protein kinase;Tyrosine-protein kinase abl-1)
- alg-1 (Protein argonaute-1)
- alg-2 (Protein argonaute-1)
- aqp-2 (Aquaporin-9)
- arf-1 (ADP-ribosylation factor 1-like 2)
- atf-6 (Transcription factor atf-6 homolog)
- C56E6.2 (Ras-related protein Rab-21)
- cam-1 (Tyrosine-protein kinase receptor cam-1)
- cbp-1 (Protein cbp-1)
- ceh-20 (Homeobox protein ceh-20)
- ceh-44 (Homeobox protein cut-like ceh-44)
- cfz-2 (Frizzled-2)
- chd-3 (Chromodomain-helicase-DNA-binding protein 3 homolog)
- csk-1 (Serine-threonine/tyrosine-protein kinase catalytic domain-containing protein;Tyrosine-protein kinase csk-1)
- cst-1 (Serine/threonine-protein kinase cst-1 37kDa subunit)
- cwn-2 (Protein Wnt-2)
- daf-19 (RFX-like transcription factor daf-19)
- dep-1 (Receptor-type tyrosine-protein phosphatase dep-1)
- dhhc-1 (Palmitoyltransferase)
- dlg-1 (Disks large homolog 1)
- dpff-1 (Zinc finger protein dpff-1)
- dpy-27 (Chromosome condensation protein dpy-27)
- dsh-1 (DiSHevelled related)
- ebax-1 (SWIM-type domain-containing protein)
- efn-4 (Ephrin-4)
- egl-18 (Putative transcription factor egl-18)
- egl-27 (Egg-laying defective protein 27;GATA-type domain-containing protein)
- egl-46 (Transcription factor egl-46)
- elt-6 (Transcription factor elt-6)
- epc-1 (Enhancer of polycomb-like protein)
- epg-7 (Autophagy-related protein 11 C-terminal domain-containing protein)
- exc-4 (Chloride intracellular channel exc-4)
- F14B4.1 (EGF-like domain-containing protein)
- F47G4.4 (WD_REPEATS_REGION domain-containing protein)
- gldi-4 (ZZ-type domain-containing protein)
- grdn-1 (Girdin homolog)
- ham-3 (SWI/SNF chromatin-remodeling accessory subunit 1)
- hbl-1 (C2H2-type domain-containing protein;Hunchback-like protein)
- hlh-2 (Helix-loop-helix protein hlh-2)
- hlh-3 (Helix-loop-helix protein 3)
- hmg-1.2 (High mobility group protein 1.2)
- hmp-1 (Alpha-catenin-like protein hmp-1;Vinculin)
- hst-6 (Heparan-sulfate 6-O-sulfotransferase)
- htz-1 (Histone H2A.V)
- inx-3 (Innexin-3)
- jmjd-3.1 (JmjC domain-containing protein;Lysine-specific demethylase jmjd-3.1)
- kin-32 (Inactive tyrosine-protein kinase kin-32)
- klp-20 (Kinesin-like protein klp-20)
- ldb-1 (LIM domain-binding protein 1;LIM interaction domain-containing protein)
- let-19 (Mediator of RNA polymerase II transcription subunit 13)
- let-418 (Protein let-418)
- let-502 (Rho-associated protein kinase let-502)
- let-526 (ARID domain-containing protein)
- lgl-1 (Lethal giant larvae homologue 2 domain-containing protein)
- lit-1 (Serine/threonine kinase NLK)
- lsy-2 (Zinc finger protein lsy-2)
- magi-1 (Guanylate kinase;Membrane-associated guanylate kinase, WW and PDZ domain-containing protein 2;PDZ domain-containing protein)
- marc-4 (RING-CH-type domain-containing protein)
- mbk-2 (Dual specificity tyrosine-phosphorylation-regulated kinase mbk-2)
- mec-8 (RRM domain-containing protein)
- mig-10 (Abnormal cell migration protein 10)
- mig-15 (Serine/threonine-protein kinase mig-15)
- myrf-2 (Myelin regulatory factor homolog 2, N-terminal)
- nab-1 (Neurabin-1)
- nsy-1 (Mitogen-activated protein kinase kinase kinase nsy-1;mitogen-activated protein kinase kinase kinase)
- nsy-4 (Clc-like protein)
- osg-1 (Rho guanine nucleotide exchange factor osg-1)
- pap-1 (Poly(A) polymerase)
- pbrm-1 (Bromo domain-containing protein;HMG box domain-containing protein)
- peli-1 (Protein pellino)
- pkn-1 (protein kinase C)
- pop-1 (Protein pop-1)
- pqn-80 (HUN domain-containing protein;Hpc2-related domain-containing protein)
- ptrn-1 (Patronin (microtubule-binding protein) homolog)
- ric-8 (Chaperone ric-8;Synembryn;Synembryn-A)
- set-16 (PHD-type domain-containing protein)
- sop-2 (Polycomb protein sop-2;SAM domain-containing protein)
- sor-1 (Sop-2-related protein 1)
- src-1 (Tyrosine protein-kinase src-1)
- sup-26 (RRM domain-containing protein)
- swan-1 (WD_REPEATS_REGION domain-containing protein)
- syd-2 (Liprin-alpha)
- syg-2 (Nephrin;Synaptogenesis protein syg-2)
- ttyh-1 (Protein tweety homolog 1)
- unc-129 (BMP-like protein unc-129)
- wnk-1 (Serine/threonine-protein kinase WNK)
- wts-1 (Serine/threonine-protein kinase WARTS homolog)
